Organism: Schizosaccharomyces pombe
Source: PomBase single-locus phenotype annotations

Genes whose perturbation gives this phenotype (2):
- clr4 (histone lysine H3-K9 methyltransferase (Suv39) Clr4): clr4-W31G (amino_acid_mutation, Not assayed or wild type, Chromatin immunoprecipitation experiment) PMID:41786738; clr4delta (deletion, Chromatin immunoprecipitation experiment) PMID:41786738; clr4-3FA (amino_acid_mutation, Not assayed or wild type, Chromatin immunoprecipitation experiment) PMID:41786738; 1 more
- swi6 (heterochromatin (HP1) family chromodomain protein Swi6): swi6delta (deletion, Chromatin immunoprecipitation experiment) PMID:21215368

Further genes annotated to more specific terms (39):
- php5 (CCAAT-binding factor complex histone fold subunit Php5)
- hht2 (histone H3 h3.2)
- eso1 (mitotic cohesin N-acetyltransferase/DNA polymerase eta Eso1 fusion protein)
- hrr1 (helicase Hrr1)
- ino80 (chromatin-remodeling ATPase Ino80)
- rad25 (14-3-3 protein Rad25)
- psc3 (mitotic cohesin complex non-SMC subunit Psc3)
- dcr1 (dicer)
- SPOM_SPAC4H3.06 (uncharacterized protein)
- lid2 (Lid2 complex histone demethylase subunit Lid2)
- clr3 (class 2 histone deacetylase Clr3)
- ago1 (argonaute)
- rsc1 (RSC complex bromodomain subunit Rsc1)
- epe1 (Jmjc domain-containing protein Epe1)
- mit1 (SHREC complex ATP-dependent chromatin remodeller Mit1)
- arb1 (argonaute inhibitor protein 1)
- cut3 (condensin complex SMC subunit Smc4)
- chp1 (heterochromatin (HP1) family chromodomain protein Chp1)
- dpb3 (DNA polymerase epsilon Dpb3)
- mis4 (adherin Mis4)
- pol1 (DNA-directed DNA polymerase alpha catalytic subunit POL1)
- raf1 (CLRC ubiquitin ligase complex WD repeat subunit Raf1/Dos1)
- lem2 (LEM domain nuclear inner membrane protein Heh1/Lem2)
- dpb4 (DNA polymerase epsilon subunit Dpb4)
- pcf1 (histone H3-H4 chaperone, CAF assembly factor (CAF-1) complex subunit A Pcf1)
- sir2 (histone deacetylase, Sirtuin family, NAD-dependent Sir2)
- cul4 (CLRC complex subunit, cullin 4)
- rbm10 (RNA-binding protein)
- chp2 (heterochromatin (HP1) family chromodomain protein Chp2)
- sgf73 (SAGA complex deubiquitinating submodule subunit Sgf73)
- cid12 (poly(A) polymerase Cid12)
- psm3 (cohesin subunit Psm3)
- gcn5 (SAGA complex histone acetyltransferase catalytic subunit Gcn5)
- rdp1 (RNA-directed RNA polymerase (RDRC) Rdp1)
- stc1 (CLRC complex-Argonaute linker protein Stc1)
- php3 (CCAAT-binding factor complex subunit Php3)
- dri1 (RNA-binding protein involved in heterochromatin assembly Dri1)
- mst2 (histone acetyltransferase Mst2)
- rik1 (CLRC ubiquitin ligase complex WD repeat protein Rik1)

Phenotype: decreased protein localization to pericentric heterochromatin
A cell phenotype observed in the vegetative growth phase of the life cycle in which the localization of a protein to pericentric heterochromatin is decreased.
Identifier: FYPO:0008422
Parent terms: is a decreased protein localization to heterochromatin during vegetative growth
Child terms with annotated genes: decreased protein localization to pericentric heterochromatin at centromere outer repeat region (41)
